Organism: Mus musculus
Source: singleCellBase
Tissue: Lymph node

Markers, PMID 32426372 (1):
Ackr4

Cell type: Subcapsular sinus ceiling, Lymph node
Papers: A Single-Cell Transcriptional Roadmap of the Mouse and Human Lymph Node Lymphatic Vasculature
